Disease: congenital disorder of glycosylation type IIp
Species: Homo sapiens
Database: Alliance of Genome Resources disease annotations
Description: A congenital disorder of glycosylation type II that has material basis in an autosomal recessive mutation of the TMEM199 gene on chromosome 17q11.2.
Identifier: DOID:0070268
Synonyms: carbohydrate deficient glycoprotein syndrome type IIp; CDG2P; CDG IIp; CDGIIp; CDG syndrome type IIp; congenital disorder of glycosylation type 2P
Parent terms: is a congenital disorder of glycosylation type II; is a autosomal recessive disease
Evidence codes: IAGP association of genotype and phenotype

Associated genes (1):
- VMA12 (vacuolar ATPase assembly factor VMA12): implicated, IAGP
